# Adenine

Organism: Homo sapiens
Source: Harmonizome dataset HMDB Metabolites of Enzymes
Set type: metabolite
Association: protein-metabolite associations by manual literature curation
Measurement: association by literature curation

Genes (8):
APRT HPRT1 MTAP PECR PNP SLC29A2 SLC29A3 XDH

Link: http://www.hmdb.ca/metabolites/HMDB00034
